Organism: Schizosaccharomyces pombe
Source: Gene Ontology annotations
Aspect: molecular function
Evidence codes: IDA direct assay; ISS sequence or structural similarity

Genes annotated directly (1):
- qng1 (protein qng1): enables, IDA (part of purine ribonucleoside catabolic process) PMID:35940128; ISS

GO term: queuosine nucleosidase activity
Catalysis of the reaction: queuosine 5'-phosphate + H2O = queuine + D-ribose 5-phosphate.
Identifier: GO:0106432
Synonyms: queuosine nucleoside glycosylase; tRNA queuosine nucleoside glycosylase
Parent terms: is a purine nucleosidase activity
